Organism: Saccharomyces cerevisiae S288C
Source: Gene Ontology annotations
Aspect: molecular function
Evidence codes: IBA biological aspect of ancestor; IDA direct assay; IMP mutant phenotype

Genes annotated directly (2):
- DCN1: enables, IBA
- UBC12 (NEDD8-conjugating protein UBC12): enables, IDA PMID:9545234; IMP PMID:9545234; IBA

GO term: NEDD8 transferase activity
Catalysis of the transfer of NEDD8 from one protein to another via the reaction X-NEDD8 + Y = Y-NEDD8 + X, where both X-NEDD8 and Y-NEDD8 are covalent linkages.
Identifier: GO:0019788
Parent terms: is a ubiquitin-like protein transferase activity
Child terms with annotated genes: NEDD8 conjugating enzyme activity (1)
